Organism: Mus musculus
Source: Gene Ontology annotations
Aspect: biological process
Evidence codes: IDA direct assay; IMP mutant phenotype; IPI physical interaction; ISO sequence orthology

Genes annotated directly (5):
- Lilrb4a (leukocyte immunoglobulin-like receptor, subfamily B, member 4A): involved in, IDA PMID:10026201; IPI with integrin alphav-beta3 complex PMID:11323698; IMP PMID:11457897; IDA PMID:8855262
- Enpp3 (ectonucleotide pyrophosphatase/phosphodiesterase 3): involved in, IMP PMID:25692702
- Ptpn6 (protein tyrosine phosphatase, non-receptor type 6): involved in, IDA PMID:10026201
- Cd300a (CD300A molecule): involved in, ISO
- Fer (FER tyrosine kinase): involved in, IMP PMID:16731527

GO term: negative regulation of mast cell activation involved in immune response
Any process that stops, prevents, or reduces the frequency, rate, or extent of mast cell activation as part of an immune response.
Identifier: GO:0033007
Parent terms: is a negative regulation of immune effector process; is a negative regulation of mast cell activation; is a negative regulation of immune response
Regulates: negatively regulates mast cell activation involved in immune response
